GO term: regulation of cytokine activity
Species: Mus musculus
Database: Gene Ontology annotations
Description: Any process that modulates the rate, frequency or extent of the activity of a molecule that controls the survival, growth, differentiation and effector function of tissues and cells.
Identifier: GO:0060300
Parent terms: is a regulation of signaling receptor activity
Child terms with annotated genes: negative regulation of cytokine activity (1)
Aspect: biological process
Evidence codes: IMP mutant phenotype

Genes annotated directly (1):
- Grem2 (gremlin 2, DAN family BMP antagonist): involved in, IMP PMID:23850456

Further genes annotated to more specific terms (1):
Il10
